Organism: Rattus norvegicus
Source: Alliance of Genome Resources disease annotations
Evidence codes: IEA electronic annotation

Associated genes (2):
- Atn1 (atrophin 1): implicated via orthology, IEA based on ATN1 (Hsa), Gug (Dme)
- Rere (arginine-glutamic acid dipeptide repeats): implicated via orthology, IEA based on Gug (Dme)

Disease: dentatorubral-pallidoluysian atrophy
An autosomal dominant cerebellar ataxia that has material basis in expansion of CAG triplet repeats (glutamine) encoding a polyglutamine tract in the atrophin-1 protein.
Identifier: DOID:0060162
Synonyms: ataxia, chorea, seizures, and dementia; DRPLA; Haw River syndrome; HRS; myoclonic epilepsy with choreoathetosis; Naito Oyanagi disease
Parent terms: is a autosomal dominant cerebellar ataxia; is a progressive myoclonus epilepsy
